# GGUUCUG

Organism: Rattus norvegicus
Source: miEAA, miRBase Seed family mature

microRNAs (1):
- rno-miR-152-5p
